Regulator: GABPA (GA binding protein transcription factor subunit alpha)
Organism: Homo sapiens
Source: RegNetwork (part 1 of 2)

Targets (3798):
AAGAB, AAR2, AATF, ABCB10, ABCC10, ABCC11, ABCD1, ABCF1, ABCG5, ABHD13, ABHD17B, ABHD8, ABI2, ABITRAM, ABRAXAS2, ACBD3, ACBD5, ACIN1, ACO2, ACOT13, ACOT8, ACOX1, ACOX3, ACP2, ACSF3,
ACSL3, ACSS2, ACTB, ACTG1, ACTG1P20, ACTL10, ACTR2, ACTR3, ACTR3C, ACTR6, ACTR8, ACVR2A, ACYP2, ADAD2, ADAM10, ADAM17, ADAMTS13, ADAMTS4, ADAT1, ADAT2, ADCK1, ADGRG6, ADH6, ADHFE1, ADO,
ADPGK, ADPRHL1, ADPRM, ADPRS, AEN, AFF4, AFG1L, AFG2A, AFTPH, AGAP2, AGAP3, AGBL2, AGBL5, AGK, AGL, AGO3, AGPAT3, AHCYL2, AHSA1, AHSA2P, AIDA, AIFM2, AIMP2, AJM1, AKAP10,
AKAP17A, AKAP8, AKIRIN2, AKR1C1, AKT1S1, AKTIP, ALDH16A1, ALDH7A1, ALDOA, ALG10, ALG10B, ALG14, ALG8, ALKBH2, ALKBH3, ALKBH4, ALKBH6, ALMS1, ALOX12-AS1, ALOX12P2, ALYREF, AMN, AMZ2P1, ANAPC11, ANAPC13,
ANAPC15, ANAPC2, ANAPC4, ANG, ANGEL2, ANGPTL6, ANKEF1, ANKHD1, ANKHD1-EIF4EBP3, ANKMY1, ANKRA2, ANKRD10, ANKRD13A, ANKRD13B, ANKRD13D, ANKRD24, ANKRD30BL, ANKRD34A, ANKRD40, ANKRD42, ANKRD54, ANKS1A, ANKS3, ANKS6, ANO8,
ANTKMT, ANXA11, ANXA2R, AOC3, AOPEP, AP1AR, AP1B1, AP1G2, AP1M1, AP2A1, AP2S1, AP3B1, AP3B2, AP3D1, AP3S1, AP3S2, AP4E1, AP4M1, AP5M1, AP5Z1, APBA3, APBB2, APC, APEH, APH1A,
APMAP, APOH, APOM, APPL2, APTX, AQR, ARB2A, AREL1, ARF4, ARFGAP1, ARFIP2, ARFRP1, ARHGAP1, ARHGAP22, ARHGAP30, ARHGAP4, ARHGAP42, ARHGDIA, ARHGEF1, ARHGEF10L, ARHGEF12, ARHGEF35, ARHGEF39, ARID2, ARID3B,
ARIH2, ARIH2OS, ARK2N, ARL2, ARL2-SNX15, ARL4A, ARL5B, ARL6, ARL6IP4, ARMC5, ARMC6, ARMC7, ARMH1, ARMH3, ARPC2, ARPC3, ARPC4, ARPC4-TTLL3, ARPC5, ARPC5L, ARRDC1-AS1, ARVCF, ASAH1, ASB1, ASB16-AS1,
ASB6, ASCC2, ASMT, ASPSCR1, ASTE1, ASXL1, ASXL2, ATAD1, ATAD2B, ATAD3A, ATAT1, ATF1, ATF4, ATF7IP2, ATG101, ATG13, ATG16L1, ATG2B, ATG3, ATG4C, ATG5, ATG7, ATG9B, ATIC, ATM,
ATMIN, ATOSA, ATP11A, ATP13A1, ATP13A3-DT, ATP2C1, ATP5F1C, ATP5MK, ATP5PF, ATP6AP2, ATP6V0A2, ATP6V0B, ATP6V0C, ATP6V0D1, ATP6V1D, ATP6V1G2, ATP6V1G2-DDX39B, ATP7A, ATP9B, ATPSCKMT, ATRAID, ATXN2L, ATXN7L3, ATXN7L3B, AURKAIP1,
AURKC, AVL9, AXDND1, AZI2, B3GALNT2, B3GALT4, B3GALT6, B3GALT9, B3GAT3, BACC1, BACE1, BACH1, BAG4, BAG5, BAG6, BANF1, BANP, BBIP1, BBLN, BCAS2, BCDIN3D, BCDIN3D-AS1, BCL10, BCL2L1, BCL2L13,
BCLAF1, BCR, BDNF-AS, BECN1, BET1L, BFAR, BHLHA9, BID, BIN3, BIRC6, BLM, BLOC1S2, BLOC1S3, BLOC1S4, BLOC1S5, BLOC1S5-TXNDC5, BLZF1, BMP8B, BMS1, BMS1P1, BMS1P2, BMS1P4, BOLA2, BOLA2B, BOLA3-DT,
BORA, BORCS5, BPGM, BPNT1, BRAP, BRCA1, BRD7, BRD9, BRF1, BRF2, BRIX1, BROX, BRSK1, BRWD3, BSCL2, BTBD1, BTK, BUD31, BYSL, BZW1, C10orf143, C10orf88, C11orf21, C14orf119, C15orf62,
C17orf100, C17orf58, C17orf75, C18orf21, C18orf32, C19orf12, C19orf25, C19orf44, C19orf53, C1GALT1C1L, C1orf122, C1orf174, C1orf216, C1orf52, C1orf54, C1orf74, C22orf46P, C2CD3, C2CD4B, C2orf42, C2orf68, C2orf76, C3, C4orf33, C5orf22,
C5orf34, C5orf63, C6orf120, C6orf52, C6orf89, C8orf44, C8orf44-SGK3, C8orf82, C9orf163, C9orf78, CA5A, CAAP1, CAB39, CABLES2, CACFD1, CACNA1F, CACNB1, CACNG8, CAGE1, CALR, CALR3, CAMKMT, CAMTA1, CANT1, CANX,
CAP1, CAPN10, CAPN3, CAPNS1, CAPRIN2, CAPS, CARD19, CARD8, CARD9, CARMIL3, CARS1, CASKIN2, CASP3, CASP8, CATSPERD, CATSPERG, CATSPERQ, CBARP, CBFA2T2, CBFB, CBLB, CBLL1, CBR4, CC2D1A, CCAR2,
CCDC102B, CCDC116, CCDC121, CCDC126, CCDC134, CCDC137, CCDC14, CCDC142, CCDC15, CCDC18-AS1, CCDC24, CCDC25, CCDC28A, CCDC28A-AS1, CCDC38, CCDC39, CCDC40, CCDC47, CCDC51, CCDC57, CCDC71, CCDC77, CCDC78, CCDC82, CCDC88B,
CCDC9, CCM2, CCND3, CCNDBP1, CCNH, CCNK, CCNL1, CCNQ, CCNT1, CCP110, CCT5, CCT6A2P, CCT7, CCT8, CCZ1, CCZ1B, CCZ1P-OR7E38P, CD164, CD300LD-AS1, CD33, CD37, CD68, CD7, CD79A, CDC123,
CDC16, CDC20, CDC26, CDC37, CDC37L1, CDC42SE1, CDC45, CDC50A, CDCA5, CDH15, CDK11A, CDK11B, CDK13, CDK17, CDK2AP2, CDK4, CDK5RAP1, CDK5RAP3, CDK7, CDK9, CDKL3, CDKN2AIP, CEACAM21, CEACAM5, CEACAM6,
CEBPZOS, CELF1, CENPBD2P, CENPH, CENPT, CENPX, CEP104, CEP135, CEP164, CEP20, CEP295, CEP41, CEP44, CEP55, CEP57, CEP83-DT, CEP95, CERS5, CFAP20, CFAP263, CFAP298, CFAP52, CFAP53, CFAP57, CFAP61,
CFAP77, CFAP97, CFDP1, CFL1, CFLAR, CGGBP1, CHAMP1, CHASERR, CHCHD2, CHCHD5, CHERP, CHFR, CHKB, CHKB-CPT1B, CHLSN, CHML, CHMP1A, CHMP1B, CHMP2A, CHMP3, CHMP4B, CHMP4C, CHMP5, CHORDC1, CHPF,
CHPF2, CHRD, CHST2, CHTF18, CHTF8, CHUK, CIAO1, CIAO2A, CIAO2B, CIAPIN1, CIDEB, CIDECP1, CIMIP5, CIP2A, CIRSR, CISD3, CKAP2, CKLF, CKLF-CMTM1, CKMT2-AS1, CKS1B, CKS2, CLASP1, CLASRP, CLBA1,
CLCN6, CLEC17A, CLHC1, CLK3, CLN5, CLNS1A, CLPP, CLPTM1, CLPTM1L, CLPX, CLSPN, CLTB, CLTC, CMC1, CMIP, CMPK2, CMTM6, CMTR2, CNDP2, CNFN, CNOT10, CNPPD1, CNPY3, CNST, CNTROB,
COA1, COA4, COA5, COA6, COG1, COG2, COG3, COG4, COG7, COG8, COL5A3, COMMD2, COMMD5, COMMD6, COMP, COMT, COPA, COPB2, COPG1, COPS2, COPS3, COPS7A, COPS8, COPS9, COQ10B,
COQ4, COQ6, COQ8A, COQ8B, CORO1A, CORO1C, COX10, COX14, COX15, COX17, COX20, COX5B, CPAP, CPB2-AS1, CPEB3, CPEB4, CPLANE2, CPSF1, CPSF3, CPSF7, CPT1B, CPT2, CPTP, CRACR2A, CRAMP1,
CREB3, CREBBP, CRIPT, CRKL, CRLF3, CRTC2, CSAD, CSGALNACT2, CSNK1A1, CSNK1D, CSNK1G1, CSNK2B, CSPP1, CST3, CSTF1, CSTF2, CSTF2T, CSTF3, CSTPP1, CTDNEP1, CTDP1, CTF1, CTNNBL1, CTR9, CTRL,
CTSO, CTTN, CTTNBP2NL, CTU1, CUL1, CUL3, CUL4A, CUL4B, CUL7, CUL9, CUTALP, CWC15, CWC22, CWC25, CXADR, CXCL16, CXXC1, CYB561, CYB561A3, CYB561D1, CYB561D2, CYB5R4, CYBC1, CYP4V2, CYP8B1,
CYREN, CYSTM1, DALRD3, DAPK3, DARS1, DAXX, DAZAP1, DAZAP2, DBNDD1, DBNL, DCAF10, DCAF11, DCAF12, DCAF13, DCAF15, DCAF16, DCAF17, DCAF4, DCAF5, DCAKD, DCDC1, DCLRE1B, DCLRE1C, DCP1A, DCP1B,
DCP2, DCPH1, DCTN4, DCTN5, DCUN1D3, DDA1, DDOST, DDRGK1, DDT, DDTL, DDX1, DDX11, DDX18, DDX19A, DDX21, DDX24, DDX27, DDX31, DDX39A, DDX39B, DDX42, DDX49, DDX50, DDX53, DDX55,
DDX56, DDX59, DEAF1, DEGS2, DENND6B, DEPDC5, DERL1, DERL2, DESI1, DET1, DEXI, DFFA, DGAT1, DGKA, DGUOK, DHDDS, DHFR, DHODH, DHRS11, DHRS2, DHRS4L2, DHRS7B, DHTKD1, DHX15, DHX30,
DHX33, DHX34, DHX36, DHX38, DHX40, DHX57, DHX8, DIAPH1, DIAPH3, DIDO1, DIO1, DIS3, DIS3L2, DISP1, DLGAP5, DLK1, DLX4, DMAP1, DMPK, DMTF1, DNAAF19, DNAAF2, DNAAF4-CCPG1, DNAAF5, DNAAF8,
DNAH7, DNAI4, DNAI7, DNAJB11, DNAJB6, DNAJB9, DNAJC1, DNAJC10, DNAJC14, DNAJC2, DNAJC24, DNAJC25, DNAJC25-GNG10, DNAJC4, DNAJC7, DNAL4, DNASE2, DNLZ, DNMT1, DNPEP, DPCD, DPEP1, DPH2, DPH3, DPH6,
DPH7, DPM1, DPM2, DPM3, DPP3, DPP8, DPP9, DPY19L1, DPY19L3, DPY19L4, DR1, DRC9, DROSHA, DTNBP1, DTX2, DTYMK, DUS1L, DUS3L, DUSP10, DUSP12, DUSP13B, DUSP5P1, DVL3, DXO, DYNC1I1,
DYNC1I2, DYNLL1, DYNLRB1, DYNLT4, DZANK1, DZIP3, E2F4, EAF1, EAPP, EARS2, EBI3, EBLN3P, EBNA1BP2, ECD, ECE1, ECE2, ECH1, ECHDC2, ECI1, EDC3, EDC4, EDEM2, EDEM3, EDRF1, EEA1,
EEF1B2, EEF1D, EFCAB11, EFCAB14, EFCAB5, EFCAB7, EFHC1, EFTUD2, EGR1, EHBP1L1, EHD1, EIF1, EIF1AD, EIF1B-AS1, EIF2A, EIF2AK3, EIF2B1, EIF2B2, EIF2B5, EIF2S2, EIF2S3, EIF3C, EIF3CL, EIF3D, EIF3G,
EIF3I, EIF3M, EIF4A1, EIF4E2, EIF4EBP1, EIF4G1, EIF5, EIF5A, EIF5A2, EIF6, EIPR1, ELAC1, ELAC2, ELAVL1, ELK4, ELMO2, ELMOD2, ELOA, ELOA-AS1, ELOC, ELOVL1, ELOVL2, ELP2, ELP5, ELP6,
EMC3, EMC4, EMC8, EMC9, EME1, EME2, EMG1, EML4, ENDOV, ENO1, ENO3, ENOPH1, ENTPD1-AS1, ENTPD3-AS1, ENTR1, ENY2, EOLA2-DT, EP300, EP400, EPHB6, EPM2AIP1, EPN1, EPS8L2, ERBB2, ERBB3,
ERBIN, ERCC1, ERCC3, ERCC4, ERCC6, ERCC6L2, ERCC6L2-AS1, ERGIC1, ERGIC3, ERH, ERI1, ERI2, ERICH1, ERICH4, ERLEC1, ERLIN2, ERLN, ERMARD, ERN1, ERP29, ERP44, ERVK13-1, ESCO1, ESYT2, ETAA1,
ETF1, ETFB, ETFBKMT, ETFDH, ETV3, ETV4, EVL, EXD2, EXD3, EXOC2, EXOC3, EXOC3-AS1, EXOC7, EXOSC3, EXOSC4, EXOSC5, EXOSC6, EXOSC8, EXT1, EXTL2, F2RL3, F8, FAAP20, FAAP24, FABP3,
FABP6, FAF2, FAM110A, FAM114A2, FAM120B, FAM13B, FAM149B1, FAM156A, FAM156B, FAM161B, FAM168A, FAM168B, FAM177A1, FAM180B, FAM218A, FAM234A, FAM32A, FAM76B, FAM78A, FAM86HP, FAM89B, FAM91A1, FANCB, FANCD2, FANCF,
FANCI, FANCL, FANCM, FASN, FASTK, FASTKD4, FASTKD5, FBH1, FBRSL1, FBXL12, FBXL13, FBXL14, FBXL18, FBXL19-AS1, FBXL6, FBXL9P, FBXO17, FBXO22, FBXO28, FBXO31, FBXO33, FBXO36, FBXO38, FBXO46, FBXO5,
FBXW11, FBXW2, FBXW4, FBXW5, FBXW8, FBXW9, FCF1, FCHO1, FCHSD2, FDX1, FEN1, FER1L5, FGD5P1, FGFR3, FGL1, FIBCD1, FIBP, FICD, FIRRE, FIS1, FIZ1, FKBP10, FKBP1AP1, FKBP1B, FKBP2,
FLJ37201, FLOT1, FMC1, FMR1NB, FNBP4, FNTA, FOXD2-AS1, FOXD3, FOXF1, FOXH1, FOXRED1, FPGS, FRA10AC1, FRG1, FRG1HP, FRG1JP, FRMD1, FRS2, FRYL, FSAF1, FSIP1, FTH1, FTSJ3, FUBP3, FUNDC2,
FUNDC2P2, FUT3, FUT4, FUT6, FUZ, FXYD1, FYRD1, G2E3, G3BP1, G6PC1, G6PC3, G6PD, GABARAPL2, GABARAPL3, GABPA, GABPB1, GABPB1-AS1, GABPB1-IT1, GAK, GAL3ST3, GALK2, GALNS, GALNT10, GANAB, GAPVD1,
GAR1, GAS5, GATA2, GATAD1, GATAD2A, GATD3, GBA2, GCA, GCC1, GCC2, GCH1, GCN1, GDAP1, GDAP2, GDE1, GDF9, GDI2, GEMIN4, GEMIN7, GEMIN8, GEN1, GFM1, GFM2, GFOD2, GFOD3P,
GFUS, GGA1, GGPS1, GHDC, GHITM, GHRH, GID4, GIHCG, GIN1, GIT2, GJB1, GJC3, GLB1L, GLE1, GLI4, GLIPR1L1, GLRX5, GLT8D1, GLTP, GLTPD2, GLUD1P2, GLUD1P3, GLYCTK, GMEB1, GMFG,
GMPR2, GNA12, GNA15, GNAI3, GNAS-AS1, GNGT2, GNL2, GNL3L, GOLGA1, GOLGA3, GOLGA4, GOLGA5, GOLT1B, GON4L, GORASP1, GOSR2, GP1BB, GPAA1, GPANK1, GPAT4, GPATCH11, GPATCH2, GPATCH2L, GPATCH8, GPN1,
GPN2, GPR107, GPR132, GPR155, GPR55, GPRC5C, GPS1, GPS2, GPX1, GPX2, GRAMD1A, GRB2, GRHL3, GRIK3, GRK2, GRPEL2, GRWD1, GSDMD, GSE1, GSG1, GSK3A, GSPT1, GSTCD, GTF2E2, GTF2H2,
GTF2H3, GTF2IRD2, GTF2IRD2B, GTF3A, GTF3C1, GTF3C5, GTF3C6, GTPBP1, GTPBP4, GTPBP8, GTSE1-DT, GTSF1, GUK1, GUSBP1, GUSBP4, GYS1, GZF1, H2AC12, H2BC20P, HAMP, HARBI1, HARS1, HARS2, HAT1, HAUS6,
HCCS, HCFC1, HCG17, HCG18, HCG25, HCG27, HCN3, HDAC10, HDAC8, HDDC2, HEATR1, HEATR6, HEBP2, HELQ, HEMK1, HERC4, HES6, HEXA, HGS, HIBCH, HIC2, HIGD2A, HIGD2B, HIKESHI, HIRA,
HJURP, HLCS, HLF, HMBOX1, HMBS, HMGA1, HMGN4, HMGXB3, HMOX2, HNRNPA0, HNRNPA1L2, HNRNPA2B1, HNRNPA3, HNRNPC, HNRNPDL, HNRNPF, HNRNPLL, HNRNPUL2, HNRNPUL2-BSCL2, HOOK2, HOXC9, HPD, HPF1, HPN, HPS3,
HPS5, HRAS, HROB, HS1BP3, HSBP1, HSCB, HSD17B8, HSF1, HSP90B1, HSPA1A, HSPA4, HSPA5, HSPA8, HSPD1, HSPH1, HTRA2, HUS1, HYCC2, HYLS1, HYOU1, HYPK, ICAM1, ICAM3, IDH3B, IDH3G,
IDI1, IFITM2, IFNGR1, IFT20, IFT22, IFT43, IFT70A, IFT70B, IFT74, IFT81, IFTAP, IGBP1, IGF2BP1, IGFLR1, IGHMBP2, IGSF1, IK, IKBKG, IL10RB, IL11RA, IL12RB1, IL17RA, IL17RC, IL1RN, IL23A,
IL4I1, IMP3, IMP4, IMPA1, IMPACT, INCENP, ING1, ING2, ING4, ING5, INIP, INO80B, INO80B-WBP1, INO80C, INO80E, INPP5F, INPP5K, INSIG2, INTS1, INTS11, INTS12, INTS15, INTS3, INTS4, INTS9,
IP6K2, IPO13, IPO4, IPO7, IPO8, IPPK, IQANK1, IQUB, IRF2BP1, ISCU, ISG20L2, ISY1, ISY1-RAB43, ITFG1, ITFG2, ITGB1BP1, ITGB3BP, ITPA, ITPRID2, IVNS1ABP, JAGN1, JKAMP, JMJD4, JMJD6, JMJD8,
JPX, JRK, JSRP1, KANSL1, KARS1, KAT5, KAT6B, KAT7, KAT8, KATNA1, KATNIP, KBTBD2, KBTBD4, KCMF1, KCNAB3, KCNC3, KCTD10, KCTD18, KCTD2, KCTD20, KCTD21, KCTD5, KDM1B, KDM4A-AS1, KDM4D,
KDM5A, KDM6A, KDM7A, KGD4, KHDC1, KHDC4, KHNYN, KHSRP, KIAA0753, KIAA0825, KIF18A, KIF18B, KIF22, KIF23, KIF2C, KIF4A, KIF5C, KIF9, KIFC1, KISS1R, KLF10, KLHDC3, KLHDC4, KLHDC7B, KLHL18,
KLHL2, KLHL20, KLHL22, KLHL28, KLHL42, KLKP1, KMT2B, KMT5A, KNOP1, KNSTRN, KRABD3, KRABD4, KRI1, KRIT1, KRR1, KRT10-AS1, KRTAP10-4, KRTCAP2, KTI12, KXD1, KYAT1, KYAT3, L3MBTL1, LAMTOR1, LAMTOR3,
LAMTOR4, LAMTOR5, LAP3, LARGE2, LARP4, LAS1L, LBX2, LBX2-AS1, LCMT1, LCMT2, LEMD3, LENG1, LENG9, LEPR, LEPROT, LEPROTL1, LETM1, LETM2, LGALS7, LGALS7B, LIG1, LIN37, LIN54, LINC-PINT, LINC00029,
LINC00115, LINC00226, LINC00235, LINC00240, LINC00265, LINC00324, LINC00467, LINC00526, LINC00620, LINC00662, LINC00663, LINC00665, LINC00674, LINC00853, LINC00863, LINC00896, LINC00910, LINC00920, LINC01003, LINC01012, LINC01098, LINC01101, LINC01134, LINC01144, LINC01194,
LINC01300, LINC01366, LINC01426, LINC01530, LINC01547, LIPT1, LLPH, LMAN2, LMBRD2, LMF2, LMNA, LNP1, LOC100133315, LOC100268168, LOC100270804, LOC100272217, LOC100287015, LOC100287036, LOC100287042, LOC100287944, LOC100288846, LOC100289495, LOC100289511, LOC100294362, LOC100379224,
LOC100506083, LOC100506100, LOC100506207, LOC100506804, LOC100507053, LOC100507250, LOC100507346, LOC100507373, LOC100507377, LOC100507564, LOC100507634, LOC143666, LOC256880, LOC283683, LOC284865, LOC374443, LOC389247, LOC389705, LOC391322, LOC399715, LOC400684, LOC606724, LOC642846, LOC652276, LOC728613,
LOC728743, LOC729609, LOC730183, LOH12CR2, LONP1, LONP2, LPCAT1, LRBA, LRG1, LRIF1, LRP10, LRRC24, LRRC28, LRRC37A6P, LRRC41, LRRC45, LRRC46, LRRC47, LRRC49, LRRC59, LRRC61, LRRC74BNL, LRRFIP1, LRSAM1, LSG1,
LSM1, LSM10, LSM4, LSM5, LSR, LTK, LTN1, LTO1, LUC7L2, LUC7L3, LUZP6, LY86, LYAR, LYL1, LYPLA2, LYRM7, LYSET, LYSMD1, LYZ, LZIC, LZTFL1, LZTR1, MAD1L1, MAD2L1BP, MADD,
MAF1, MAGEA12, MAGEB1, MAGEB2, MAGED1, MAGEF1, MAGEH1, MAK16, MAML1, MAN2B1, MAN2C1, MANBAL, MAP2K5, MAP3K11, MAP3K13, MAP3K7, MAP4K1, MAP7, MAPK1, MAPK7, MAPK8IP3, MAPKAP1, MAPRE1, MARCHF6, MARF1,
MARS1, MARS2, MASTL, MAT2B, MATN1-AS1, MAU2, MAZ, MBD6, MBNL3, MBTD1, MBTPS2, MC1R, MCAT, MCEE, MCF2L-AS1, MCM3AP, MCM4, MCM5, MCM7, MCM8, MCM9, MCPH1, MCRS1, MCTS1, MCTS2,
MCUR1, MDH2, MDM2, MDM4, MDN1, MEA1, MEAF6, MED10, MED15, MED17, MED18, MED19, MED23, MED25, MED30, MED31, MED7, MED8, MEGF8, MEIG1, MELK, METTL14, METTL17, METTL18, METTL21A,
METTL25B, METTL26, METTL3, METTL6, METTL9, MFAP3, MFN1, MFN2, MFSD11, MGAT1, MGAT2, MGST2, MICAL1, MICALL2, MICOS10, MICOS10-NBL1, MICOS13, MICU2, MIDN, MIEF1, MIEN1, MIER1, MIMS1, MINPP1, MIOS,
MIPEP, MIR1181, MIR1236, MIR1281, MIR1292, MIR1307, MIR132, MIR141, MIR1538, MIR191, MIR200C, MIR212, MIR219A1, MIR2861, MIR3124, MIR3136, MIR3143, MIR3153, MIR3175, MIR3187, MIR3190, MIR320A, MIR320E, MIR3609, MIR3610,
MIR3652, MIR3655, MIR378D2, MIR3913-1, MIR3928, MIR3960, MIR425, MIR4258, MIR4309, MIR4434, MIR4444-1, MIR4453, MIR4453HG, MIR4482, MIR4520-2, MIR4530, MIR4536-1, MIR4638, MIR4657, MIR4667, MIR4678, MIR4721, MIR4723, MIR4730, MIR4733,
MIR4734, MIR4754, MIR5091, MIR572, MIR580, MIR658, MIR659, MIS12, MITD1, MKKS, MKLN1, MKRN1, MKRN3, MKRN9P, MLEC, MLLT1, MLLT11, MLLT6, MLX, MLYCD, MMAA, MMADHC, MMP15, MMUT, MNX1-AS1,
MOAP1, MOB4, MOCS3, MON1B, MON2, MORC2, MORC3, MORF4L2-AS1, MORN1, MOSPD3, MPDU1, MPHOSPH10, MPLKIP, MPPE1, MPV17, MPZ, MRGPRF, MRM1, MRM2, MROH8, MRPL1, MRPL16, MRPL18, MRPL20, MRPL20-AS1,
MRPL21, MRPL23, MRPL24, MRPL27, MRPL28, MRPL3, MRPL33, MRPL35, MRPL40, MRPL43, MRPL47, MRPL51, MRPL53, MRPL54, MRPL58, MRPS10, MRPS12, MRPS18A, MRPS18C, MRPS22, MRPS23, MRPS31, MRPS31P5, MRPS34, MRTFA,
MSANTD2, MSANTD4, MSH2, MSRA, MSRB1, MT2A, MTA2, MTAP, MTBP, MTCH1, MTERF1, MTERF4, MTF1, MTF2, MTFR1L, MTFR2, MTG1, MTG2, MTHFD2L, MTHFS, MTIF2, MTIF3, MTMR14, MTMR4, MTMR9,
MTOR, MTPN, MTR, MTRES1, MTRF1, MTRF1L, MTRNR2L2, MTRR, MTTP, MTX2, MTX3, MUL1, MUM1, MUS81, MVB12A, MYBBP1A, MYCBP, MYCBP2, MYD88, MYG1, MYH14, MYH9, MYL11, MYL12A, MYL12B,
MYL5, MYL6B, MYO9B, MZF1, MZF1-AS1, NAA20, NAA50, NAA60, NABP2, NADSYN1, NAGLU, NAIF1, NAPEPLD, NAPG, NARS1, NASP, NAT9, NAXD, NBPF1, NBR2, NCAPD2, NCBP1, NCBP2AS2, NCDN, NCKAP1
